PD226269
Homo sapiens, Probes & Drugs

Targets (4):
- AHR (aryl hydrocarbon receptor): cellular pActivity 5.11
- AMPC: biochemical pActivity 5.1
- LEF: biochemical pActivity 4.9
- RORC (RAR related orphan receptor C): biochemical pActivity 6.95
